Organism: Homo sapiens
Source: Alliance of Genome Resources disease annotations
Evidence codes: IAGP association of genotype and phenotype; IEA electronic annotation

Associated genes (1):
- TNNT2 (troponin T2, cardiac type): implicated, IAGP | implicated via orthology, IEA based on Tnnt2 (Mmu)

Disease: hypertrophic cardiomyopathy 2
A familial hypertrophic cardiomyopathy that has material basis in heterozygous mutation in the cardiac troponin-T2 gene (TNNT2).
Identifier: DOID:0110308
Synonyms: cardiomyopathy familial hypertrophic 2; CMH2
Parent terms: is a familial hypertrophic cardiomyopathy
